Organism: Drosophila melanogaster
Source: Alliance of Genome Resources disease annotations
Evidence codes: IEA electronic annotation

Associated genes (1):
- Idua (alpha-L-iduronidase): implicated, CEA (P{KK102572}unspecified) PMID:35011691; CEA (P{GD5261}unspecified) PMID:35011691 | marker via orthology, IEA based on IDUA (Hsa) | implicated via orthology, IEA based on IDUA (Hsa), Idua (Mmu)

Disease: mucopolysaccharidosis I
A mucopolysaccharidosis characterized by a deficiency of the lysosomal enzyme alpha-L-iduronidase.
Identifier: DOID:12802
Synonyms: alpha‑L‑iduronidase deficiency; Hurler Scheie Syndrome; IDUA-RELATED CONDITION; iduronidase deficiency disease; Lipochondrodystrophies; Lipochondrodystrophy
Parent terms: is a mucopolysaccharidosis
Child terms with annotated genes: Scheie syndrome (1); mucopolysaccharidosis Ih/s (1); mucopolysaccharidosis Ih (1)
